# PARP12

Organism: Homo sapiens
Source: Enrichr library Enrichr Submissions TF-Gene Coocurrence
Set type: genes that most often occur with a transcription factor in gene lists submitted by users
Resource: http://amp.pharm.mssm.edu/Enrichr

Genes (299):
TRIM22, OAS1, POLR1G, CSTB, RGS2, SDC4, EIF2AK2, EHD4, STAT1, S100A6, ANXA1, NPPC, PMAIP1, EPSTI1, TNFSF13B, DUSP5, PIM1, SERPING1, DHRS3, IGFBP4, IRGM, GDF15, LAMP3, PLIN2, TRAF3,
ADM, C3, UNC93B1, DNPEP, CCN1, TNFSF10, AURKB, IFI35, CD44, XDH, CXCL10, RIGI, HLA-F, APOL6, BST2, SOCS3, PSMB10, STOM, HERC6, GMPR, SOCS1, SLFN5, HELZ2, TNFRSF1B, CSRNP1,
PLAU, TIMP1, CXCR4, IFIT2, TOR3A, NAMPT, GBP4, ABCA1, PNP, TRIM14, ITM2C, CASP7, HLA-B, CD38, CCL2, PARP9, NUPR1, PTP4A3, ATF3, GBP1, HLAE, MX2, TAP2, DDX60L, RAB31,
GBP7, CFB, AIM2, ISG15, NLRC5, CCN2, VCAM1, PSME1, IFI16, ANXA2, IFI30, SAMHD1, SRGN, DDR2, IFI44L, CTSS, KLF4, PKN1, CD14, HOOK2, FOS, SLC15A3, IER3, UPP1, IRF8,
BASP1, MX1, DUSP1, NDRG1, GLRX, COL4A1, GBP6, GLIPR2, LGALS3, OAS2, S100A10, FXYD5, SLC7A11, RHBDF2, NT5E, IFITM2, MYD88, LCP1, UBE2L6, LGALS9, MYOF, IFIH1, TGFBI, ADAR, CD74,
SLC2A1, IRF9, FYB1, IL6, ZFP36L1, PIK3AP1, ICAM1, GBP2, GCH1, TAP1, DRAM1, DHX58, IL15RA, PSME2, TLR3, TLR2, CASP4, CMPK2, IL7R, PRNP, MPEG1, PML, CELSR1, CDKN1A, HOOK1,
KLF6, RNF213, IFI44, TMEM140, GBP5, TRANK1, PNPT1, GRN, SQOR, STAT2, LGMN, BCL3, CTSH, SERPINB9, SP110, TRAFD1, GADD45B, SHISA5, LGALS1, IRF1, MOV10, AHNAK, PLEK, CAV1, OASL,
SP100, LRIG1, NMI, ZBP1, IL1RN, PLSCR1, MT2A, EGR1, IFIT3, NCOA3, CCL5, NT5C3A, TNFAIP2, LY6E, LAP3, GPNMB, SAMD9, SPP1, BATF2, RELB, BIRC3, IFIT5, ZNFX1, LGALS3BP, DDX60,
HSH2D, HMOX1, THEMIS2, NIBAN1, DTX3L, JAK2, CEBPD, SPATS2L, GSDMD, STAT3, THBS1, SERPINB8, IGFBP3, BHLHE40, SAT1, DLC1, PSMB9, TNFAIP3, ZC3HAV1, OSMR, MLKL, JUN, DDIT4, C1QB, OAS3,
TRIM21, LYN, IL15, HLA-A, WARS1, OPTN, IFIT1, SGK1, PLAUR, CTSC, EMP1, HERC5, UBA7, CD274, IRF7, CCND1, SHFL, CAPG, FAS, XAF1, FGL2, MVP, PLAC8, PARP14, DUSP6,
CFLAR, B2M, CYP1B1, GADD45A, CEBPB, NRP1, CD68, NFKBIA, TRIM25, CSF1, ANXA3, ISG20, F3, PXDN, IFITM1, PCDHB16, CXCL16, NFKBIZ, RSAD2, BTG2, VIM, IFI27, TINAGL1, SOD2, AXL,
RTP4, CASP1, PFKFB3, JUNB, PSMB8, TXNIP, SAMD9L, CCND2, TGM2, TENT5A, USP18, ZFP36, TDRD7, PHLDA1, IFITM3, CD83, PTGS2, TAPBP, PHF11, SERPINE1, IFI6, GBP3, HSPB1, PARP10
